Phenotype: abolished protein localization to mitotic spindle pole body during mitosis
Species: Schizosaccharomyces pombe
Database: PomBase single-locus phenotype annotations
Description: A cell phenotype observed in the vegetative growth phase of the life cycle in which the localization of a protein to the mitotic spindle pole body does not occur during mitosis.
Identifier: FYPO:0006825
Synonyms: abolished protein localisation to mitotic spindle pole body during mitosis; abolished protein localization to mitotic SPB during mitosis; abolished protein localization to mitotic spindle pole body during mitotic nuclear division; protein localisation to mitotic spindle pole body abolished during mitosis; protein localization to mitotic spindle pole body abolished during mitosis; protein localization to spindle pole body abolished during mitosis during vegetative growth
Parent terms: is a abolished protein localization to mitotic spindle pole body
Child terms with annotated genes: abolished protein localization to mitotic spindle pole body during metaphase (2)

Genes whose perturbation gives this phenotype (16):
- alp7 (kinetochore-associated protein Alp7): alp7delta(307-312) (partial_amino_acid_deletion, Not assayed or wild type, microscopy) PMID:25057016
- cdc11 (SIN component scaffold protein cdc11): cdc11-123 (amino_acid_mutation, Not assayed or wild type, microscopy) PMID:15132994
- cdc16 (two-component GAP Cdc16): cdc16-116 (amino_acid_mutation, Not assayed or wild type, microscopy) PMID:15132994
- cdc7 (serine/threonine protein kinase SIN pathway Cdc7): cdc7-24 (unknown, Not assayed or wild type, microscopy) PMID:16096637
- csc1 (FHA domain-containing protein): csc1delta (deletion, microscopy) PMID:38865179; csc1-R31A (amino_acid_mutation, Not assayed or wild type, microscopy) PMID:38865179
- csc2 (FAR complex subunit Csc2): csc2delta (deletion, microscopy) PMID:38865179
- csc3 (WD repeat-containing protein): csc3delta (deletion, microscopy) PMID:38865179
- csi1 (protein Csi1): csi1-I463N,P464N (amino_acid_mutation, Not assayed or wild type, microscopy) PMID:25057016; csi1delta (deletion, microscopy) PMID:25057016
- cut7 (kinesin-5 family plus-end directed microtubule motor, bimC subfamily Cut7): NLS-cut7-ST22 (fusion_or_chimera, Not assayed or wild type, microscopy) PMID:25348260; NLS-cut7-T22 (fusion_or_chimera, Not assayed or wild type, microscopy) PMID:25348260
- dma1 (mitotic spindle checkpoint ubiquitin ligase Dma1): dma1+ (wild_type, Overexpression, microscopy) PMID:12479804
- gtb1 (gamma-tubulin): gtb1-K5A (amino_acid_mutation, Not assayed or wild type, microscopy) PMID:25348260
- par1 (serine/threonine protein phosphatase PP2A regulatory subunit B-56 Par1): par1delta (deletion, microscopy) PMID:12546793
- ppa3 (protein phosphatase type 2A): ppa3delta (deletion, microscopy) PMID:38865179
- sid1 (PAK-like GC kinase Sid1): sid1-239 (amino_acid_mutation, Not assayed or wild type, microscopy) PMID:16096637
- sid4 (SIN component scaffold protein Sid4): sid4-K12 (unknown, Not assayed or wild type, microscopy) PMID:15132994
- spg1 (GTPase Spg1): spg1-106 (amino_acid_mutation, Not assayed or wild type, cell growth assay) PMID:11514436; spg1-B8 (amino_acid_mutation, Not assayed or wild type, Immunolocalization experiment data) PMID:9420333; spg1delta (deletion, Immunolocalization experiment data) PMID:9420333

Further genes annotated to more specific terms (1):
- csi2 (protein Csi2)
